microRNA: mmu-miR-7664-5p
Species: Mus musculus
Database: DIANA-TarBase v9

Targets supported by HITS-CLIP (3):
Mecp2, Nfkbia, Sik3
